Gene set: Plasma Cell Neoplasm
Species: Homo sapiens
Database: Enrichr library DisGeNET
Set type: genes associated with a disease
Resource: https://www.disgenet.org

Genes (30):
- SETBP1 (SET binding protein 1)
- HTC2 (hypertrichosis 2 (generalized, congenital))
- XBP1 (X-box binding protein 1)
- CSF3 (colony stimulating factor 3)
- SGCG (sarcoglycan gamma)
- CDKN2A (cyclin dependent kinase inhibitor 2A)
- IL6 (interleukin 6)
- DCC (DCC netrin 1 receptor)
- PTPRC (protein tyrosine phosphatase receptor type C)
- PIGA (phosphatidylinositol glycan anchor biosynthesis class A)
- MET (MET proto-oncogene, receptor tyrosine kinase)
- KIT (KIT proto-oncogene, receptor tyrosine kinase)
- HRAS (HRas proto-oncogene, GTPase)
- CD19 (CD19 molecule)
- GGT1 (gamma-glutamyltransferase 1)
- CD38 (CD38 molecule)
- PTEN (phosphatase and tensin homolog)
- BCL2L1 (BCL2 like 1)
- IL4 (interleukin 4)
- CCND1 (cyclin D1)
- BCL10 (BCL10 immune signaling adaptor)
- SLC3A2 (solute carrier family 3 member 2)
- PKD2L1 (polycystin 2 like 1, transient receptor potential cation channel)
- MYOM2 (myomesin 2)
- TP53 (tumor protein p53)
- FLT4 (fms related receptor tyrosine kinase 4)
- MYC (MYC proto-oncogene, bHLH transcription factor)
- BHLHA15 (basic helix-loop-helix family member a15)
- IGF1 (insulin like growth factor 1)
- NCAM1 (neural cell adhesion molecule 1)
